response to superoxide
Mus musculus, Gene Ontology annotations

Any process that results in a change in state or activity of a cell or an organism (in terms of movement, secretion, enzyme production, gene expression, etc.) as a result of a superoxide stimulus. Superoxide is the anion, oxygen-, formed by addition of one electron to dioxygen (O2) or any compound containing the superoxide anion.

Identifier: GO:0000303
Parent terms: is a response to oxygen radical
Child terms with annotated genes: cellular response to superoxide (19)
Aspect: biological process
Evidence codes: IEA electronic annotation; IMP mutant phenotype; ISO sequence orthology

Genes annotated directly (5):
- Ercc6 (excision repair cross-complementing rodent repair deficiency, complementation group 6): acts upstream of or within, IMP PMID:15340056
- Sod1 (superoxide dismutase 1, soluble): acts upstream of or within, IMP PMID:16357131; IMP PMID:9516486; IMP PMID:9788901 | involved in, IEA; ISO
- Sod2 (superoxide dismutase 2, mitochondrial): acts upstream of or within, IMP PMID:11156968; IMP PMID:15642323 | involved in, IEA; ISO
- Ucp2 (uncoupling protein 2 (mitochondrial, proton carrier)): involved in, ISO; IEA
- Ucp3 (uncoupling protein 3 (mitochondrial, proton carrier)): acts upstream of or within, IMP PMID:11780125 | involved in, ISO; IEA

Further genes annotated to more specific terms (17):
Nqo1, Apoa4, Park7, Atp7a, Adprs, Parp1, Nos3, Glrx2, Sod3, Cygb, Mpo, Prdx2, Mb, Fancc, Prdx1, Ccs, Mt3
